Organism: Homo sapiens
Source: Harmonizome dataset NURSA Protein-Protein Interactions
Set type: interacting protein
Association: protein-protein associations by co-occurrence of proteins in complexes recovered using IP-MS
Measurement: protein complex by immuno-precipitation followed by mass spectrometry

Genes (3):
SMARCD2, SMARCD1, SMARCC2

Set: SMARCD3
SWI/SNF related, matrix associated, actin dependent regulator of chromatin, subfamily d, member 3. The protein encoded by this gene is a member of the SWI/SNF family of proteins, whose members display helicase and ATPase activities and which are thought to regulate transcription of certain genes by altering the chromatin structure around those genes. The encoded protein is part of the large ATP-dependent chromatin remodeling complex SNF/SWI and has sequence similarity to the yeast Swp73 protein. Multiple alternatively spliced transcript variants have been found for this gene, but the biological validity of some variants has not been determined. [provided by RefSeq, Jul 2008] (NCBI Entrez Gene Database, 6604)
Link: http://www.ncbi.nlm.nih.gov/gene/6604
